Phenotype: Reduced factor VII activity
Species: Homo sapiens
Database: Human Phenotype Ontology gene annotations
Description: Reduced activity of coagulation factor VII. Factor VII is part of the extrinsic coagulation pathway, which is initiated at the site of injury in response to the release of tissue factor (fIII). Tissue factor and activated factor VII catalyze the activation of factor X.
Identifier: HP:0008169
Parent terms: is a Abnormality of the extrinsic pathway

Genes with this phenotype in their diseases (5):
- GGCX (gamma-glutamyl carboxylase): vitamin K-dependent clotting factors, combined deficiency of, type 1 (OMIM:277450, 4/4); body skin hyperlaxity due to vitamin K-dependent coagulation factor deficiency (OMIM:610842, 3/4); Hereditary combined deficiency of vitamin K-dependent clotting factors (ORPHA:98434, frequent)
- SLC37A4 (solute carrier family 37 member 4): congenital disorder of glycosylation, type IIw (OMIM:619525, 1/1)
- AHCY (adenosylhomocysteinase): S-adenosylhomocysteine hydrolase deficiency (ORPHA:88618, frequent)
- VKORC1 (vitamin K epoxide reductase complex subunit 1): Hereditary combined deficiency of vitamin K-dependent clotting factors (ORPHA:98434, frequent); vitamin K-dependent clotting factors, combined deficiency of, type 2 (OMIM:607473)
- F7 (coagulation factor VII): congenital factor VII deficiency (OMIM:227500, 1/1)
